Organism: Homo sapiens
Source: DSigDB
Evidence: approved drug, PubChem bioassay activity

Targets (1):
- HMGCR (3-hydroxy-3-methylglutaryl-CoA reductase): Ki 0.0009 uM; IC50 0.005 uM; IC50 0.0054 uM

Compound: Rosuvastatin
